Organism: Xenopus laevis
Source: Alliance of Genome Resources disease annotations
Evidence codes: IEA electronic annotation

Associated genes (3):
- ar.L (androgen receptor L homeolog): implicated via orthology, IEA based on AR (Hsa)
- kat7.L (lysine acetyltransferase 7 L homeolog): marker via orthology, IEA based on KAT7 (Hsa)
- kat7.S (lysine acetyltransferase 7 S homeolog): marker via orthology, IEA based on KAT7 (Hsa)

Disease: androgen insensitivity syndrome
A disorder of sexual development that is characterized by the inability of the cell to respond to androgens in individuals with a karyotype of 46,XY resulting in female physical traits but male genetic makeup.
Identifier: DOID:4674
Synonyms: AIS; androgen insensitivity syndromes; androgen receptor deficiency; Androgen Resistance Syndrome; androgen resistance syndromes; AR Deficiencies
Parent terms: is a X-linked monogenic disease; is a disorder of sexual development; is a syndrome; is a 46, XY Disorders of Sex Development
Child terms with annotated genes: partial androgen insensitivity syndrome (1)
